Organism: Drosophila melanogaster
Source: Alliance of Genome Resources disease annotations
Evidence codes: IEA electronic annotation

Associated genes (1):
- CG15701 (uncharacterized protein): implicated via orthology, IEA based on DYNC2I1 (Hsa)

Disease: short-rib thoracic dysplasia 8 with or without polydactyly
An asphyxiating thoracic dystrophy that has material basis in compound heterozygous mutation in the WDR60 gene on chromosome 7q36.
Identifier: DOID:0110094
Synonyms: short rib polydactyly syndrome 6; SHORT RIB-POLYDACTYLY SYNDROME, TYPE VI; SRPS6; SRTD8
Parent terms: is a asphyxiating thoracic dystrophy; is a autosomal recessive disease
